microRNA set: multicellular organismal response to stress (GO:0033555)
Species: Homo sapiens
Database: miEAA, GO Annotations indirect mature

microRNAs (139):
- hsa-miR-6715b-5p
- hsa-miR-93-5p
- hsa-miR-106b-3p
- hsa-miR-377-3p
- hsa-miR-492
- hsa-miR-153-3p
- hsa-miR-301b-3p
- hsa-miR-20a-5p
- hsa-miR-26a-5p
- hsa-miR-4430
- hsa-miR-34a-3p
- hsa-miR-205-5p
- hsa-miR-29c-3p
- hsa-miR-17-5p
- hsa-miR-6842-3p
- hsa-miR-222-3p
- hsa-miR-425-5p
- hsa-miR-20b-5p
- hsa-miR-200a-3p
- hsa-miR-182-5p
- hsa-miR-6768-5p
- hsa-miR-3658
- hsa-miR-216a-5p
- hsa-miR-142-5p
- hsa-miR-518c-3p
- hsa-miR-1250-3p
- hsa-miR-4505
- hsa-miR-6512-5p
- hsa-miR-181c-5p
- hsa-miR-4653-3p
- hsa-miR-520d-5p
- hsa-miR-19a-3p
- hsa-miR-524-5p
- hsa-miR-744-3p
- hsa-miR-548av-3p
- hsa-miR-7856-5p
- hsa-miR-4708-5p
- hsa-miR-217-5p
- hsa-miR-26b-5p
- hsa-miR-548z
- hsa-miR-548h-3p
- hsa-miR-548as-3p
- hsa-miR-382-5p
- hsa-miR-155-3p
- hsa-miR-105-5p
- hsa-miR-519c-3p
- hsa-miR-29a-3p
- hsa-miR-1287-5p
- hsa-miR-26a-2-3p
- hsa-miR-302a-3p
- hsa-miR-652-5p
- hsa-miR-92a-1-5p
- hsa-miR-23b-3p
- hsa-miR-370-5p
- hsa-miR-193b-3p
- hsa-miR-29b-3p
- hsa-miR-603
- hsa-miR-3144-3p
- hsa-miR-32-5p
- hsa-miR-429
- hsa-miR-143-3p
- hsa-miR-519a-3p
- hsa-miR-29a-5p
- hsa-miR-3911
- hsa-miR-718
- hsa-miR-3622a-5p
- hsa-miR-92b-3p
- hsa-miR-21-5p
- hsa-miR-548ac
- hsa-miR-3671
- hsa-miR-17-3p
- hsa-miR-18a-5p
- hsa-miR-106a-5p
- hsa-miR-6867-5p
- hsa-miR-6826-5p
- hsa-miR-548bb-3p
- hsa-miR-214-3p
- hsa-miR-4328
- hsa-miR-7853-5p
- hsa-miR-543
- hsa-miR-4791
- hsa-miR-21-3p
- hsa-miR-190b-5p
- hsa-miR-494-5p
- hsa-miR-574-5p
- hsa-miR-3652
- hsa-miR-301a-5p
- hsa-miR-22-3p
- hsa-miR-141-3p
- hsa-miR-10b-5p
- hsa-miR-107
- hsa-miR-130b-3p
- hsa-miR-4272
- hsa-miR-26a-1-3p
- hsa-miR-144-3p
- hsa-miR-20a-3p
- hsa-miR-301a-3p
- hsa-miR-494-3p
- hsa-miR-10a-5p
- hsa-miR-519d-3p
- hsa-miR-5787
- hsa-miR-216b-3p
- hsa-miR-181a-5p
- hsa-miR-193a-3p
- hsa-miR-486-5p
- hsa-miR-146a-5p
- hsa-miR-23a-3p
- hsa-miR-6074
- hsa-miR-644a
- hsa-miR-25-3p
- hsa-miR-889-5p
- hsa-miR-548d-3p
- hsa-miR-4269
- hsa-miR-221-3p
- hsa-miR-181b-5p
- hsa-miR-320a-3p
- hsa-miR-92a-3p
- hsa-miR-130a-3p
- hsa-miR-147a
- hsa-miR-106a-3p
- hsa-miR-130a-5p
- hsa-miR-155-5p
- hsa-miR-4710
- hsa-miR-106b-5p
- hsa-miR-103a-3p
- hsa-miR-638
- hsa-miR-8485
- hsa-miR-7855-5p
- hsa-miR-3201
- hsa-miR-200a-5p
- hsa-miR-128-3p
- hsa-miR-200c-3p
- hsa-miR-4770
- hsa-miR-607
- hsa-miR-6088
- hsa-miR-376a-5p
- hsa-miR-152-3p
- hsa-miR-19b-3p
- hsa-miR-200c-5p
